# Abnormal respiratory system physiology

Organism: Homo sapiens
Source: Human Phenotype Ontology gene annotations
Further genes annotated only to more specific terms: 1568

Abnormal function of the respiratory system.

Genes with this phenotype in their diseases (12):
- ACAN (aggrecan): Spondyloepimetaphyseal dysplasia, aggrecan type (ORPHA:171866, frequent)
- BAP1 (BRCA1 associated deubiquitinase 1): Pleural mesothelioma (ORPHA:50251, occasional)
- CFTR (CF transmembrane conductance regulator): Idiopathic bronchiectasis (ORPHA:60033, very frequent)
- COL2A1 (collagen type II alpha 1 chain): Spondyloepiphyseal dysplasia congenita (ORPHA:94068, occasional); Spondyloepimetaphyseal dysplasia congenita, Strudwick type (ORPHA:93346, occasional)
- HLA-DPB1 (major histocompatibility complex, class II, DP beta 1): Chronic beryllium disease (ORPHA:133, very frequent)
- MYOT (myotilin): Distal myotilinopathy (ORPHA:98911, occasional)
- RYR1 (ryanodine receptor 1): Congenital multicore myopathy with external ophthalmoplegia (ORPHA:98905, frequent); Benign Samaritan congenital myopathy (ORPHA:324581, occasional)
- SCNN1A (sodium channel epithelial 1 subunit alpha): Idiopathic bronchiectasis (ORPHA:60033, very frequent)
- SCNN1B (sodium channel epithelial 1 subunit beta): Idiopathic bronchiectasis (ORPHA:60033, very frequent)
- SCNN1G (sodium channel epithelial 1 subunit gamma): Idiopathic bronchiectasis (ORPHA:60033, very frequent)
- TALDO1 (transaldolase 1): Transaldolase deficiency (ORPHA:101028, occasional)
- TLL1 (tolloid like 1): Atrial septal defect, ostium primum type (ORPHA:99106, occasional)

Identifier: HP:0002795
Synonyms: Abnormal respiration; Functional respiratory abnormality
Parent terms: is a Abnormality of the respiratory system
Child terms with annotated genes: Respiratory insufficiency (703); Asthma (185); Abnormal pattern of respiration (818); Aspiration (49); Weakness of muscles of respiration (120); Breathing dysregulation (20); Progressive pulmonary function impairment (13); Chronic lung disease (44); Airway obstruction (145); Abnormal respiratory motile cilium physiology (36); Abnormal blood gas level (62); Cough (182); Abnormal bronchus physiology (27); Abnormal breath sound (139); Abnormality of pulmonary circulation (225); Abnormality on pulmonary function testing (215); Abnormal nasal mucus secretion (9); Abnormal mucociliary clearance (2); Airway hyperresponsiveness (8); Decreased nasal nitric oxide (26); Hyperpolarized transepithelial nasal potential difference (3)
